Relations of Homo sapiens SPECC1 in MSigDB transcription factor motif sets, through Pathway Commons

SPECC1 has its expression controlled by REPIN1; SMAD3; SOX9; SPI1; TCF12; TEAD1.